Organism: Homo sapiens
Source: DisGeNET, curated associations
Class: Congenital Abnormality

Associated genes (6):
- MTHFD1 (methylenetetrahydrofolate dehydrogenase, cyclohydrolase and formyltetrahydrofolate synthetase 1): score 0.30; ORPHANET; 1 papers
- MTHFR (methylenetetrahydrofolate reductase): score 0.30; ORPHANET; 1 papers
- TBXT (T-box transcription factor T): score 0.30; ORPHANET; 1 papers
- VANGL2 (VANGL planar cell polarity protein 2): score 0.30; ORPHANET; 1 papers
- FUZ (fuzzy planar cell polarity protein): score 0.30; ORPHANET; 1 papers
- VANGL1 (VANGL planar cell polarity protein 1): score 0.30; ORPHANET; 2 papers

Disease: Spina bifida aperta of cervical spine
UMLS: C1960883
